Organism: Homo sapiens
Source: Enrichr library Rummagene signatures
Set type: gene sets mined from supplementary tables of open-access papers
Resource: https://rummagene.com/

Labelled down (331):
GIPC1, GABARAPL2, ATP5F1C, TLE1, SH3GL1, HNF4A, PPARGC1A, ECHS1, GOT2, MAPK8, CAMKK1, ATP6V0D1, EZR, CLTB, NCAM1, ATXN1, SNAPC5, COPS4, CFL1, MAPK6, CA12, GRIN1, GAB4, ALDH3B2, ERBB3,
CFTR, LPL, CDKN1B, GTF2F1, KIF5B, EWSR1, TNFRSF21, ABI1, PRKAR1A, UBB, SYT1, PPP1CC, APP, PYGB, RPS6KA5, YWHAZ, HDAC2, GRB7, COL1A2, TCEA2, COPS6, PSG3, PARP1, MAGED1, CDC42,
SMAD4, MYO7A, GLI3, MMP2, PRMT1, RTN4R, MARK4, MAPK1, GGT7, MMP9, FKBP1A, SDC1, BRCA1, JUND, CSNK1A1, ARHGEF2, FEZ1, PRKCZ, MARK2, KCNQ2, NR2C2, NUAK1, TNFRSF8, TOMM40, RNPS1,
CDC25A, AKT3, GTF2B, SST, MXI1, BCR, XRCC6, RUVBL2, SNRPE, TPM1, CD2BP2, FHL2, FKBP1C, S1PR1, PTN, SETDB1, AGRN, CRH, TUBB3, NPY, SIX5, VAMP2, CRKL, TCF4, RPH3A,
SYNJ1, STX1A, ACAT2, DLG3, MDM2, BTRC, FDPS, BMPR2, CTCF, ITPR1, EPRS1, MAPK9, KIT, EXT2, MDH1, GSTZ1, PI4KA, BATF, PLA2G6, GJA1, GRB2, AKAP13, CDC25B, ITGA4, COPS5,
PSMA1, MAFK, HSP90AA1, PAX5, PLD2, RXRG, IKBKG, RAD21, CXCL9, PBX3, PSG8, CHD2, GRM5, PIK3CA, BRAF, AKAP4, CAMKK2, AKAP11, MAPK14, PAFAH1B1, HSP90AA4P, BCL2L1, PAK4, GSK3B, PFN2,
PPARG, CDC20, PSG6, GABARAP, PPP2R1A, TGFB3, SCD, GNG2, PSG7, SP1, SPTLC2, PRP4K, RAP1GAP, DVL1P1, CDH10, PIK3R1, ELK4, ADORA1, IGF1, CLIC4, CCDC85B, UNC13B, CSNK2B, PPP1CA, TRIM37,
RGS3, CNTN2, RNF139, KIFAP3, SUFU, UBC, TNF, PSG4, ZW10, CEACAM5, A2M, CYP3A5, AKT1S1, CREB1, PTPN11, CEACAM6, DCTN1, MAP3K7, DVL1, MAPK11, ESR1, SH2B2, JAK2, PSEN1, ATF6,
YWHAB, CDK14, PSG1, PSG9, H2AX, YWHAG, SOX10, DYNLL1, PLCB1, RBBP4, EBF1, KHDRBS1, YWHAQ, RYBP, CAMK2B, GRK5, EGFR, CRTC2, CSNK1G3, PDGFRA, RAB3A, YY1, MAPT, PPARA, CEACAM1,
MBP, EP300, SYT9, E2F1, JUP, SNAP25, NFKB1, FGFR2, SKP1, ACTB, SPTAN1, CALM1, DCN, PDK2, CSNK2A3, EPS15, SRC, PLCG1, PSME1, CCND1, MAPK3, ABL1, WASHC3, TUBB, RAF1,
CTNNB1, MET, TBP, PIK3R2, VTA1, CACNA1A, EDF1, BIRC2, POLR2I, FURIN, TSG101, AP2S1, CCL27, RAN, CALML3, NAGK, PRNP, TAF1L, SRRM1, PSMC1, UBE2G2, PRKCI, GOT1, CDK4, HRAS,
GP1BA, FOXO3, AKT1, TAF1, NFYB, ITPKA, IRF3, MECP2, TRAF2, ANXA7, FN1, PPP1CB, GOPC, FOXA1, SF3A2, DDX5, POLR2C, GNAI1, BCAR1, DHRS1, CREBBP, STAG2, VLDLR, DUSP22, MDFI,
YWHAE, DAG1, TSC1, GHRH, GABPA, SMAD2, ITGA6, GNAO1, SMARCA5, CSNK2A1, CDIPT, ATF2, EPHA4, CASK, CHD9, GATA2, CEACAM7, CDK5, MAP2K4, RBX1, RALA, E2F4, GAB2, NR3C1, RAC1,
ATP2A2, HSPA5, GALNT14, TJP1, HDAC5, ASAH1

Gene set: PMC5974201-Data Sheet 1.XLS-Young Vs Ageing Down-Node2
Study: PMC5974201
